# decreased megakaryocyte-erythroid progenitor cell number

Organism: Mus musculus
Source: Mouse Genome Informatics, Mammalian Phenotype annotations of single-gene genotypes

reduced number of a progenitor cell committed to the megakaryocyte and erythroid lineages

Genes whose perturbation gives this phenotype (3):
- Cdk19 (cyclin dependent kinase 19): Cdk19<em1Smoc>/Cdk19<em1Smoc> PMID:35110726
- Ercc1 (excision repair cross-complementing rodent repair deficiency, complementation group 1): Ercc1<tm1Jhjh>/Ercc1<tm1Jhjh> PMID:22701168; Ercc1<tm2Jhjh>/Ercc1<tm2Jhjh> PMID:22701168; Ercc1<tm1Jhjh>/Ercc1<tm2Jhjh> PMID:22701168
- Ifng (interferon gamma): Ifng<tm1.1Hayg>/Ifng<tm1.1Hayg> PMID:25342713

Identifier: MP:0013705
Synonyms: decreased CFU-EM number; decreased CFU-MegE number; decreased colony forming unit erythroid megakaryocyte number; decreased Meg/E progenitor number; decreased megakaryocyte/erythrocyte progenitor number; decreased megakaryocyte/erythroid progenitor cell number
Parent terms: is a abnormal megakaryocyte-erythroid progenitor cell number
